promotes
Homo sapiens, Harmonizome dataset GeneRIF Biological Term Annotations

Set type: biological term
Association: gene-biological term associations from literature-supported statements describing functions of genes
Measurement: association by literature curation

Genes (2176):
A2M, ABCA1, ABCB1, ABCB5, ABCC2, ABCC4, ABCG1, ABCG2, ABI1, ABI2, ABL1, ACAP1, ACE, ACKR1, ACKR3, ACOD1, ACTA2, ACTC1, ACTG1, ACTN1, ACTN4, ACTR2, ACTR3, ADAM10, ADAM12,
ADAM17, ADAM19, ADAM28, ADAM33, ADAM9, ADAMTS1, ADAMTS9, ADD1, ADD2, ADGRE5, ADIPOQ, ADM, ADORA2B, ADRB1, ADRB2, AGAP2, AGER, AGK, AGO2, AGPAT2, AGR2, AGT, AGTR1, AGTR2, AGTRAP,
AGXT, AHR, AHSA1, AHSG, AHSP, AICDA, AIFM1, AIMP1, AKAP10, AKAP13, AKAP9, AKT1, AKT1S1, AKT2, AKT3, ALAS2, ALB, ALDH1A1, ALDH1A3, ALDH2, ALK, ALOX15, ALOX15B, ALOX5, AMBP,
AMFR, AMH, AMHR2, AMIGO2, AMOT, ANGPT1, ANGPT2, ANGPTL2, ANGPTL4, ANGPTL6, ANKH, ANKHD1, ANKRD13A, ANKRD28, ANXA1, ANXA2, ANXA5, AOC3, AP1G2, AP1M1, APAF1, APC, APCS, APEX1, APLF,
APLN, APLNR, APLP1, APOA1, APOA5, APOBEC3G, APOC2, APOE, APP, AQP3, AR, ARAF, ARAP2, ARB2A, AREG, ARF6, ARG2, ARHGAP5, ARHGAP8, ARHGDIA, ARHGDIB, ARHGEF26, ARHGEF28, ARID1A, ARID1B,
ARL4A, ARNT2, ARRB1, ARRB2, ARTN, ASAH1, ASCL1, ASPM, ASPSCR1, ATF3, ATF5, ATF6, ATG16L1, ATM, ATP2B4, ATP2C2, ATP5IF1, ATR, ATRIP, ATXN1, ATXN3, AURKA, AURKB, AXIN1, AXL,
AZIN1, B2M, B4GALT1, BAD, BAG3, BAG5, BAG6, BAIAP2, BAX, BBC3, BCAN, BCAP31, BCAR1, BCAR3, BCAR4, BCL10, BCL2, BCL2L1, BCL2L11, BCL2L2, BCL6, BCL9L, BCR, BDNF, BECN1,
BICD2, BIRC2, BIRC3, BIRC5, BIRC6, BIRC7, BLM, BLOC1S1, BMAL1, BMI1, BMP15, BMP2, BMP4, BMP6, BMP7, BMPR2, BNIP3, BNIP3L, BORA, BRAF, BRAP, BRCA1, BRCA2, BRINP1, BRMS1,
BRSK2, BSG, BTBD6, BTG2, BTK, BTRC, C1QTNF3, C5AR1, CA3, CA8, CA9, CACNA1A, CACNA1E, CACNG2, CACYBP, CALCOCO2, CALCRL, CALR, CAMP, CAND1, CAPG, CAPN1, CAPN2, CAPN7, CAPNS1,
CAPRIN2, CARD11, CARM1, CARMIL1, CASP3, CASP6, CASP7, CASP8, CASR, CAST, CAT, CAV1, CBL, CBX5, CBY1, CCAR1, CCAT1, CCAT2, CCDC106, CCDC12, CCDC134, CCDC88A, CCL11, CCL19, CCL2,
CCL20, CCL21, CCL26, CCL28, CCL3, CCL5, CCL7, CCN1, CCN2, CCN3, CCN5, CCN6, CCNA1, CCNA2, CCNB1, CCND1, CCNE1, CCNG2, CCNT1, CCR1, CCR2, CCR5, CCR6, CCR7, CCRL2,
CD151, CD163, CD164, CD1E, CD2, CD209, CD247, CD274, CD276, CD28, CD34, CD36, CD4, CD40, CD40LG, CD44, CD46, CD47, CD55, CD63, CD7, CD74, CD81, CD82, CD86,
CD9, CD96, CDC25A, CDC25B, CDC25C, CDC34, CDC37, CDC42, CDC6, CDC73, CDCA2, CDCA5, CDCP1, CDH1, CDH11, CDH13, CDH2, CDH3, CDH5, CDK1, CDK2, CDK5, CDK5RAP3, CDK6, CDK7,
CDK9, CDKN1A, CDKN1B, CDKN2A, CDKN2C, CDKN3, CDT1, CDX2, CEACAM1, CEACAM3, CEBPA, CEBPB, CEBPD, CENPA, CENPF, CENPH, CEP192, CETN1, CETP, CFH, CFL1, CFLAR, CFTR, CGA, CGB3,
CHAF1A, CHD1L, CHD8, CHEK1, CHEK2, CHGA, CHI3L1, CHL1, CHORDC1, CHRM3, CHRNA6, CHRNA7, CHRNB3, CHUK, CIAPIN1, CIP2A, CIRBP, CKAP5, CKS1B, CLASP1, CLDN1, CLDN2, CLDN7, CLEC11A, CLEC2B,
CLEC4A, CLOCK, CLTC, CLU, CNKSR1, CNP, CNR1, CNTROB, COA3, COL16A1, COL17A1, COL5A1, COMMD1, COMP, COP1, COPS5, CORO1A, CORO1C, CPB2, CPE, CPSF6, CREB1, CREBBP, CREG1, CREM,
CRH, CRHR1, CRIP2, CRIPTO, CRK, CRKL, CRLF1, CRLF2, CRP, CRTC2, CRX, CRYAA, CRYAB, CRYBB2, CSF1, CSF1R, CSF2, CSF3, CSF3R, CSK, CSNK1A1, CSNK1E, CSNK1G1, CSNK2A1, CTBP2,
CTCF, CTHRC1, CTLA4, CTNNA1, CTNNAL1, CTNNB1, CTNND1, CTRC, CTSB, CTSD, CTSK, CTSL, CTSS, CTTN, CUEDC2, CUL1, CUL3, CUL4A, CUL4B, CUL5, CWC22, CX3CL1, CX3CR1, CXADR, CXCL10,
CXCL11, CXCL12, CXCL13, CXCL14, CXCL16, CXCL5, CXCL8, CXCL9, CXCR1, CXCR2, CXCR3, CXCR4, CXCR5, CYCS, CYLD, CYP11A1, CYP17A1, CYP19A1, CYP1A1, CYP24A1, CYP2C9, CYP2E1, CYP3A4, CYP4Z1, CYTH2,
DAAM1, DACT2, DAOA, DAPK1, DAPK2, DAXX, DCAF1, DCC, DCLRE1C, DCN, DDAH1, DDB1, DDIT4, DDR2, DDX17, DDX3X, DDX5, DDX53, DDX6, DEFB103B, DEFB4A, DEK, DERL1, DET1, DGAT2,
DGCR8, DIABLO, DIAPH1, DIAPH3, DICER1, DKC1, DKK1, DKK4, DLEU2, DLL4, DLX3, DNA2, DNAJA3, DNM1L, DNMT1, DNMT3A, DNMT3L, DOCK1, DOCK10, DOCK4, DOCK8, DPP4, DSC2, DSG1, DSP,
DSTN, DTL, DUSP1, DUSP10, DVL2, DYNAP, DYRK1A, E2F1, E2F3, E2F6, ECE1, ECSCR, ECT2, EDEM1, EDN1, EDNRA, EEF1A1, EFEMP1, EFNA1, EFNA2, EFNB1, EFNB2, EGF, EGFL7, EGFR,
EGLN1, EGLN3, EGR1, EIF2A, EIF2S1, EIF3A, EIF3B, EIF3I, EIF4A1, EIF4A3, EIF4E, EIF4EBP1, EIF4ENIF1, EIF4G1, EIF4G2, EIF5A2, EIF6, ELANE, ELAVL1, ELF2, ELF4, ELK1, ELMO1, ELOC, ELP3,
EME1, EMP1, EMP2, ENDOG, ENG, ENO1, ENO2, ENPP2, ENPP3, ENPP4, ENTPD1, ENTREP3, EOMES, EP300, EPAS1, EPHA2, EPHB3, EPHB4, EPM2A, EPN1, EPO, ERAP1, ERBB2, ERBB3, ERBB4,
ERCC4, ERCC5, EREG, ERG, ERLEC1, ERO1A, ESPL1, ESR1, ESR2, ETF1, ETFBKMT, ETS1, ETV1, ETV4, ETV6, EWSR1, EXOC7, EZH2, EZR, F11R, F13A1, F2, F2R, F2RL1, F2RL3,
F3, F7, F8, FABP4, FADD, FAF1, FAM20C, FAM3B, FAN1, FANCC, FANCD2, FANCE, FANCG, FANCI, FANCM, FAP, FAS, FASLG, FASN, FBLN5, FBXL20, FBXL22, FBXL3, FBXO10, FBXO11,
FBXO4, FBXO42, FBXO45, FBXW7, FCAR, FCGR1A, FCRLB, FDFT1, FEN1, FER, FERMT2, FERMT3, FEZ1, FEZF1, FGA, FGF1, FGF2, FGF7, FGFBP1, FGFR1, FGFR2, FGG, FGL1, FHOD1, FKBP5,
FLII, FLNA, FLOT2, FLT1, FLT3, FLT4, FMOD, FMR1, FN1, FNBP1L, FNDC3B, FOS, FOXA1, FOXD1, FOXF2, FOXL2, FOXM1, FOXN1, FOXO1, FOXO3, FOXO4, FOXP1, FOXP3, FOXQ1, FPR1,
FRS2, FRY, FRZB, FSCN1, FST, FTH1, FTO, FURIN, FUT7, FXN, FYN, FZR1, G0S2, GAB1, GAB2, GABARAPL2, GABBR1, GABBR2, GABRG2, GADD45GIP1, GAK, GALR2, GAS5, GAS6, GATA1,
GATA2, GATA3, GATA6, GCG, GCK, GDF15, GDF2, GDF5, GDNF, GGT1, GH1, GHET1, GHRL, GIP, GIPC1, GJA1, GLI1, GLIPR1, GLIPR2, GLIS1, GLIS2, GLS, GMNN, GNA14, GNAL,
GNAO1, GNB1, GNB3, GNGT1, GOLPH3, GP1BA, GPC3, GPC6, GPER1, GPR119, GPR55, GPR65, GPR87, GPRC6A, GPX1, GPX7, GRB2, GRB7, GREB1, GRP, GRPR, GSC, GSK3A, GSK3B, GTF2A1,
GTF2H1, GTSE1, GZMB, H19, H2AC20, H2AX, H2AZ1, H3-3A, H3-4, H3C14, H4C16, HABP2, HAS2, HAUS6, HAVCR2, HAX1, HBA1, HBB, HBEGF, HBP1, HDAC1, HDAC2, HDAC3, HDAC4, HDAC5,
HDAC6, HDAC7, HDAC8, HDAC9, HDGFL3, HDLC3, HEBP2, HECTD1, HES6, HEXIM1, HEY2, HGF, HGS, HHEX, HIF1A, HIPK2, HIRA, HK2, HLA-DMA, HLA-DMB, HLA-DRA, HLA-DRB1, HLA-G, HLF, HLTF,
HMGA1, HMGA2, HMGB1, HMGN5, HMMR, HMOX1, HNF1A, HNRNPA1, HNRNPC, HNRNPD, HNRNPH1, HNRNPK, HOMER1, HOTAIR, HOXA10, HOXA9, HOXB13, HOXB7, HOXC8, HOXD10, HPGD, HPN, HPSE, HRAS, HRK,
HSF1, HSP90AA1, HSP90AA2P, HSP90B1, HSPA1A, HSPA4, HSPA5, HSPB1, HSPB8, HTATIP2, HTRA1, HTRA2, HTT, HULC, HUWE1, IAPP, IBTK, ICAM1, ICAM3, ICAM4, ID1, ID3, ID4, IFI16, IFIH1,
IFNAR1, IFNB1, IFNG, IGF1, IGF1R, IGF2, IGF2BP1, IGF2BP2, IGFBP2, IGFBP3, IGFBP5, IGFBP6, IGSF8, IHH, IKBKB, IL10, IL11, IL12A, IL12B, IL16, IL17A, IL17C, IL17RB, IL18, IL1A,
IL1B, IL1R1, IL2, IL20, IL21, IL22, IL24, IL32, IL33, IL34, IL36A, IL36B, IL36G, IL36RN, IL4, IL5, IL6, IL6R, IL6ST, IL7, IL7R, ILK, ING4, ING5, INHBA,
INPPL1, INS, INSL5, INSM1, INSR, INTS13, IPCEF1, IPO7, IQGAP1, IRF1, IRF3, IRF6, IRF7, IRS1, IRS2, ISG15, ISL1, IST1, ITCH, ITGA1, ITGA2, ITGA2B, ITGA3, ITGA4, ITGA5,
ITGA6, ITGA7, ITGAE, ITGAL, ITGAM, ITGAV, ITGB1, ITGB1BP1, ITGB2, ITGB3, ITGB4, ITGB5, ITGB8, ITLN1, ITPR1, JAK1, JAK2, JAM3, JUN, KAT2A, KAT2B, KAT5, KAZALD1, KCNH1, KCNH2,
KCNIP3, KCNJ11, KCNK9, KCNMA1, KCNMB1, KDM1A, KDM4B, KDM4C, KDM4D, KDM6B, KDR, KEAP1, KHDRBS1, KIF18A, KIF1B, KIF22, KIF2B, KIF3A, KIF4A, KIF5B, KIR3DL2, KIT, KITLG, KLF10, KLF2,
KLF4, KLF5, KLF6, KLF8, KLK1, KLK2, KLK3, KLK6, KLRF1, KLRK1, KMT2A, KMT5A, KNSTRN, KPNA1, KPNA4, KRAS, KRIT1, KRT8, L1CAM, L3MBTL1, LACRT, LAG3, LAMC2, LAMTOR1, LAMTOR3,
LAMTOR5, LAPTM4B, LAT, LATS1, LATS2, LCAT, LCK, LCN2, LCP1, LDHA, LDLR, LEF1, LEP, LEPR, LGALS1, LGALS3, LGALS3BP, LGALS8, LGI1, LGR4, LGR5, LIF, LIMA1, LIMD1, LIMK1,
LIN28A, LIN28B, LIN9, LIPG, LMNA, LMNB1, LMNB2, LMO2, LOX, LOXL2, LOXL4, LPA, LPAR1, LPL, LPP, LRIG1, LRIG3, LRP1, LRP6, LRPAP1, LRR1, LRRC4C, LRRK2, LRRN1, LTB4R2,
LTF, LYN, MAD2L1, MAD2L1BP, MADCAM1, MAEL, MAF, MAFA, MAGEA11, MAGEA4, MAGEC2, MAL, MALAT1, MALSU1, MALT1, MAML1, MAP1LC3A, MAP2K1, MAP2K3, MAP2K4, MAP2K5, MAP2K6, MAP2K7, MAP3K11, MAP3K14,
MAP3K2, MAP3K20, MAP3K5, MAP3K8, MAP4, MAPK1, MAPK12, MAPK14, MAPK3, MAPK7, MAPK8, MAPK9, MAPKAPK2, MAPKAPK5, MAPRE1, MAPRE2, MAPT, MARCHF5, MARCKS, MARK2, MARVELD2, MATN3, MAZ, MB, MBP,
MCAM, MCL1, MCM2, MCM3AP, MCOLN1, MDC1, MDK, MDM2, MDM4, MECOM, MED1, MED19, MED23, MEIS1, MELK, MEP1B, MERTK, MET, MFAP3L, MFAP5, MFGE8, MFN1, MGAT5, MGAT5B, MGLL,
MIA, MICA, MICB, MIF, MIR101-1, MIR101-2, MIR103A1, MIR103A2, MIR103B1, MIR103B2, MIR106B, MIR10A, MIR10B, MIR125B1, MIR125B2, MIR130B, MIR136, MIR137, MIR138-1, MIR141, MIR143, MIR146A, MIR148A, MIR150, MIR155,
MIR17, MIR17HG, MIR181A1, MIR181A2, MIR181B1, MIR182, MIR18A, MIR193B, MIR200A, MIR200B, MIR203A, MIR204, MIR21, MIR210, MIR214, MIR217, MIR218-1, MIR221, MIR222, MIR223, MIR224, MIR23A, MIR24-1, MIR24-2, MIR25,
MIR26A1, MIR26B, MIR27A, MIR29A, MIR301A, MIR302A, MIR32, MIR33A, MIR34A, MIR34C, MIR362, MIR365A, MIR371A, MIR373, MIR375, MIR376C, MIR383, MIR421, MIR424, MIR489, MIR495, MIR499A, MIR510, MIR520B, MIR520G,
MIR525, MIR581, MIR590, MIR625, MIR638, MIR657, MIR93, MIR96, MIRLET7I, MKNK1, MLLT11, MMP1, MMP10, MMP12, MMP13, MMP14, MMP17, MMP2, MMP26, MMP3, MMP7, MMP9, MN1, MOAP1, MPHOSPH8,
MPL, MPO, MRE11, MRPL14, MRTFA, MS4A2, MSLN, MSMB, MSN, MST1R, MSX2, MT2A, MT3, MTA1, MTDH, MTHFR, MTOR, MTSS1, MUC1, MUC15, MUC2, MUC4, MUC6, MUS81, MX1,
MXI1, MYBBP1A, MYC, MYCN, MYD88, MYL9, MYLIP, MYLK, MYO5A, MYO9A, MYOC, MYOD1, MYOG, MYRF, NAMPT, NANOG, NAP1L1, NAP1L4, NASP, NBN, NBR1, NCBP1, NCK1, NCOA3, NCOA4,
NCOR1, NCOR2, NCR2, NDC80, NDEL1, NDNF, NDRG1, NDST1, NDUFA13, NEDD1, NEDD4, NEDD8, NEDD9, NEK8, NEO1, NET1, NEUROD1, NEWENTRY, NF2, NFATC1, NFATC2, NFATC3, NFE2L2, NFKB1, NFKB2,
NFKBIA, NGB, NGF, NGFR, NHEJ1, NHERF1, NHLRC1, NLRP3, NME1, NME9, NOB1, NOD1, NOD2, NODAL, NOL3, NOP53, NOS2, NOS3, NOTCH1, NOTCH2, NOTCH3, NOX1, NOX4, NOXO1, NPC1,
NPC2, NPLOC4, NPM1, NPPA, NPPB, NPR1, NR0B2, NR1H4, NR1I2, NR2C2AP, NR2F2, NR3C1, NR3C2, NR4A1, NR4A2, NR5A2, NRAS, NRG1, NRN1, NRP1, NRXN3, NSA2, NSUN2, NT5C1A, NT5E,
NTF3, NTN1, NTNG1, NTRK1, NTRK2, NTS, NUB1, NUDT5, NUMB, NUMBL, NUP107, NUP160, NUPR1, OAZ1, OCLN, ODC1, OGT, OLR1, OPRD1, OPRK1, OPRM1, ORAI1, ORC2, OSBP2, OSBPL1A,
OSCAR, OSM, OTUB1, P2RX1, P2RX7, P2RY1, P2RY14, P2RY2, P4HA1, P4HA2, PA2G4, PABPN1, PAEP, PAGE5, PAH, PAK1, PAK4, PAK5, PAK6, PALB2, PALLD, PAPPA, PARD3, PARK7, PARP1,
PARPBP, PARVB, PATL1, PATZ1, PAX2, PAX3, PAX5, PAXX, PBX1, PCDH10, PCDH11Y, PCDH8, PCLAF, PCNA, PCSK5, PCSK7, PCSK9, PDCD1, PDCD4, PDCD5, PDE4A, PDGFA, PDGFB, PDGFD, PDGFRA,
PDGFRB, PDIA2, PDK4, PDPK1, PDPN, PEA15, PEBP4, PECAM1, PEG10, PELI1, PER2, PFKFB3, PGF, PGR, PHB1, PHF1, PHF20, PHF8, PHGDH, PIAS1, PIBF1, PICK1, PIK3AP1, PIK3CA, PIK3CB,
PIK3CD, PIK3CG, PIK3R1, PIKFYVE, PIM1, PIM3, PIN1, PINK1, PITX2, PKD3, PKLR, PKM, PKP1, PLA2G10, PLA2G2E, PLA2G4A, PLA2G5, PLA2G6, PLAC8, PLAT, PLAU, PLAUR, PLCB2, PLCG1, PLD1,
PLD2, PLEC, PLG, PLIN2, PLK1, PLK4, PLOD2, PLSCR1, PLXNA4, PLXNB1, PLXNC1, PMAIP1, PMEL, PMEPA1, PML, PNPLA3, PNPLA4, POLB, POLH, POLI, POLK, POLL, POLM, POLR2A, PON1,
POR, POSTN, POU2F1, POU5F1, PPARA, PPARG, PPARGC1A, PPBP, PPIA, PPM1D, PPM1G, PPP1CA, PPP1CC, PPP1R13B, PPP1R13L, PPP1R16B, PPP1R1B, PPP1R3A, PPP1R3C, PPP2CA, PPP2R2A, PPP2R2B, PPP2R5B, PPP5C, PPP6C,
PPRC1, PRDM1, PRDX1, PRDX3, PRDX6, PREX1, PRKAA2, PRKAB1, PRKACA, PRKCA, PRKCB, PRKCD, PRKCE, PRKCG, PRKCI, PRKCQ, PRKD1, PRKD2, PRKDC, PRKG1, PRKN, PRL, PRLR, PRMT2, PRMT3,
PRMT5, PRNP, PROC, PROCR, PROM1, PROX1, PRP4K, PRPF19, PSEN1, PSIP1, PSMC5, PSMD10, PSME3, PTBP2, PTEN, PTGDR2, PTGER1, PTGER2, PTGER4, PTGES, PTGS2, PTH, PTH1R, PTHLH, PTK2,
PTK2B, PTK6, PTOV1, PTP4A2, PTP4A3, PTPN1, PTPN11, PTPN13, PTPN6, PTPRC, PTPRF, PTPRZ1, PTTG1, PUF60, PXN, PYCARD, PYGO2, QKI, RAB11A, RAB11FIP1, RAB27A, RAB29, RAB4A, RAB5A, RAB6A,
RAB7A, RAB8A, RAC1, RAC3, RACK1, RAD18, RAD21, RAD23A, RAD50, RAD51, RAD52, RAD54L, RAF1, RALGAPA2, RALGDS, RAMP1, RAN, RANBP2, RAP1A, RAP1GDS1, RAPGEF3, RASA1, RASAL2, RASGRP1, RASSF1,
RAX, RB1, RB1CC1, RBBP8, RBBP9, RBFOX1, RBM14, RBM38, RBM5, RBMX, RBP1, RBP2, RBP3, RBP4, RBPJ, RBX1, RC3H1, RCC1, RCHY1, RECK, RECQL, RECQL5, REG1A, REG4, RELA,
RELB, RET, RETN, REV1, RGCC, RGS16, RGS4, RGS5, RGS6, RHEB, RHO, RHOA, RHOB, RHOC, RHOG, RICTOR, RIGI, RIOK1, RIOK3, RIPK1, RN7SK, RND3, RNF115, RNF126, RNF135,
RNF7, RNF8, RNLS, ROBO4, ROCK1, ROR2, RORA, RPA1, RPL15, RPL22, RPL3, RPRD1B, RPS19, RPS19BP1, RPS6, RPS6KA1, RPS6KA3, RPS6KA5, RPS6KB1, RPS6KB2, RPSA, RPTOR, RRAD, RRAS, RRAS2,
RRBP1, RRM2, RSF1, RTN4, RTN4R, RTN4RL2, RUNX1, RUNX1T1, RUNX2, RUNX3, RUVBL1, RXRA, S100A11, S100A13, S100A14, S100A4, S100A6, S100A7, S100A8, S100A9, S100B, S100P, S1PR1, S1PR3, SAA1,
SAG, SAMHD1, SAPCD2, SAR1A, SAT1, SAT2, SCAMP2, SCAP, SCARB1, SCN4A, SCNN1A, SCRIB, SDC1, SDC2, SDC4, SDCBP, SDR9C7, SELENOH, SELL, SELP, SELPLG, SEMA3C, SEMA4D, SEPSECS, SEPTIN4,
SERPINA1, SERPINA12, SERPINA3, SERPINB2, SERPINB4, SERPINB9, SERPINE1, SERPINF2, SESN2, SET, SETMAR, SFN, SFPQ, SFRP1, SFRP2, SFRP4, SGK1, SGK3, SGO1, SGPP1, SH2B3, SH3GL2, SH3GLB1, SH3RF1, SH3YL1,
SHARPIN, SHC1, SHC3, SHH, SHOC2, SIAH2, SIK3, SIN3B, SIRPA, SIRT1, SIRT2, SIRT4, SIRT6, SIRT7, SIVA1, SIX1, SKA1, SKI, SKIL, SKP1, SKP2, SLBP, SLC12A3, SLC12A8, SLC13A3,
SLC20A1, SLC2A1, SLC31A2, SLC39A7, SLC4A1, SLC5A1, SLC9A1, SLC9A2, SLC9A5, SLIT2, SLIT3, SLPI, SMAD1, SMAD2, SMAD3, SMAD4, SMAD5, SMAD7, SMAD9, SMARCA5, SMARCD3, SMN2, SMURF2, SMYD2, SMYD3,
SNAI1, SNAI2, SNAP29, SNCA, SNCAIP, SNCG, SND1, SNX17, SNX18, SNX27, SNX9, SOCS1, SOCS3, SOCS6, SOD1, SOD2, SOD3, SORT1, SOS1, SOST, SOX17, SOX2, SOX4, SOX8, SOX9,
SP1, SP100, SPAG5, SPARC, SPHK1, SPIN1, SPN, SPP1, SPRR3, SPRTN, SPRY1, SPRY2, SPRY4, SQSTM1, SRC, SREBF1, SREBF2, SRGN, SRSF1, SRSF2, SRSF3, SRSF6, SSB, SSH1, SSX2IP,
ST3GAL1, ST6GAL1, STAM, STAT1, STAT2, STAT3, STAT5A, STAT5B, STAT6, STC1, STC2, STK11, STK39, STMN1, STMN2, STUB1, STX11, STX17, STX2, STXBP1, STXBP5, SUGT1, SULF1, SULT2B1, SUMO1,
SUPT16H, SUPT20H, SUV39H1, SUZ12, SYAP1, SYK, SYTL4, SYVN1, TAC1, TACR1, TACSTD2, TAF1, TAMALIN, TARBP2, TARDBP, TAX1BP1, TBC1D4, TBCE, TBX3, TBX5, TCEA2, TCF3, TCF7L2, TDG, TDP1,
TDRD3, TEK, TERT, TET3, TF, TFAP2C, TFAP2E, TFEB, TFF1, TFF2, TFF3, TFPI, TFR2, TFRC, TG, TGFA, TGFB1, TGFB2, TGFB3, TGFBR1, TGFBR2, TGFBR3, TGM2, THBD, THBS1,
TIA1, TIAM1, TICAM1, TIMD4, TIMM8A, TIMP1, TIMP2, TIMP3, TIRAP, TJP2, TLE1, TLK1, TLN1, TLR10, TLR2, TLR3, TLR4, TLR5, TLR7, TLR9, TMC8, TMED10, TMEFF2, TMEM198, TMEM250,
TMSB15A, TNC, TNF, TNFAIP3, TNFAIP6, TNFRSF10A, TNFRSF10B, TNFRSF10D, TNFRSF11A, TNFRSF11B, TNFRSF12A, TNFRSF1A, TNFRSF1B, TNFRSF6B, TNFSF10, TNFSF11, TNFSF12, TNFSF13, TNFSF13B, TNFSF15, TNFSF18, TNFSF9, TNK2, TNNI3K, TNPO1,
TNPO3, TOP3B, TOPBP1, TOX3, TP53, TP53AIP1, TP53BP1, TP53INP1, TP63, TP73, TPD52, TPM1, TPP1, TPPP, TPSG1, TPT1, TRAF2, TRAF6, TRAIP, TRIB3, TRIM11, TRIM21, TRIM24, TRIM29, TRIM32,
TRIM33, TRIM37, TRIM5, TRIM71, TRIM8, TRIO, TRIP12, TRIP6, TRO, TRPC4, TRPC4AP, TRPM7, TRPM8, TRPS1, TRPV1, TRRAP, TSC1, TSC2, TSLP, TSPAN1, TSPAN12, TSPAN8, TSPY1, TTK, TTR,
TUT4, TWF1, TWIST1, TWIST2, TXN, TXNIP, TYK2, TYR, U2AF2, UBE2D3, UBE2I, UBE2L3, UBE3A, UBXN11, UCA1, UCHL1, UCP2, UFD1, UFL1, UHRF1, UNC119, UPF1, UPF2, UQCRB, USO1,
USP1, USP18, USP37, USP4, USP8, USP9X, UTP14A, UTS2, UVRAG, VANGL1, VAPB, VASP, VAV1, VAV2, VAV3, VCAM1, VCAN, VCP, VDAC3, VEGFA, VEGFC, VEGFD, VHL, VSNL1, VTCN1,
VTN, VWC2L, WAPL, WASF2, WASL, WIF1, WNK1, WNK4, WNT1, WNT10B, WNT11, WNT16, WNT3, WNT3A, WNT5A, WSB1, WT1, WWOX, WWP1, WWTR1, XAF1, XDH, XIAP, XPA, XPO1,
XRCC1, XRCC2, XRCC3, XRCC5, XRCC6, YAP1, YARS1, YBX1, YBX3, YWHAE, YWHAQ, YWHAZ, YY1, YY1AP1, ZBTB33, ZBTB7A, ZEB1, ZEB2, ZFHX3, ZFP36, ZFX, ZNF267, ZNF395, ZNF536, ZNF827,
ZNRF3
